Organism: Mus musculus
Source: RegNetwork

Targets (11):
Asf1a Asf1b Creb3l4 Crem H3f3a H3f3b Hirip3 Nfu1 Pax3 Pax7 Pou5f1

Regulator: Hira (histone cell cycle regulator)
